Mirabilis jalapa: curated Gene Ontology annotations
Source: UniProt-GOA
Evidence codes: IDA direct assay

stizolobate synthase activity (molecular function, GO:0050297)
- DOD (4,5-DOPA dioxygenase extradiol): enables, IDA PMID:19366710

pigment biosynthetic process (biological process, GO:0046148)
- DOD: involved in, IDA PMID:19366710
